# calpain complex

Organism: Bos taurus
Source: Gene Ontology annotations
Aspect: cellular component
Evidence codes: IBA biological aspect of ancestor

A calcium-dependent protease complex that processes its substrate by limited proteolysis rather than degrading it. In some cases limited proteolysis is required for the activation of its substrate.

Genes annotated directly (1):
- CAPNS1 (calpain small subunit 1): part of, IBA

Identifier: GO:0110158
Parent terms: is a caspase complex; part of cytoplasm
